# METHAQUALONE

Organism: Homo sapiens
Source: Probes & Drugs

Targets (18):
- ALDH1A1 (aldehyde dehydrogenase 1 family member A1): biochemical pActivity 4.4
- GABRA1 (gamma-aminobutyric acid type A receptor subunit alpha1): positive allosteric modulator; drug target
- GABRA2 (gamma-aminobutyric acid type A receptor subunit alpha2): positive allosteric modulator; drug target
- GABRA3 (gamma-aminobutyric acid type A receptor subunit alpha3): positive allosteric modulator; drug target
- GABRA4 (gamma-aminobutyric acid type A receptor subunit alpha4): positive allosteric modulator; drug target
- GABRA5 (gamma-aminobutyric acid type A receptor subunit alpha5): positive allosteric modulator; drug target
- GABRA6 (gamma-aminobutyric acid type A receptor subunit alpha6): positive allosteric modulator; drug target
- GABRB1 (gamma-aminobutyric acid type A receptor subunit beta1): positive allosteric modulator; drug target
- GABRB2 (gamma-aminobutyric acid type A receptor subunit beta2): positive allosteric modulator; drug target
- GABRB3 (gamma-aminobutyric acid type A receptor subunit beta3): positive allosteric modulator; drug target
- GABRD (gamma-aminobutyric acid type A receptor subunit delta): positive allosteric modulator; drug target
- GABRE (gamma-aminobutyric acid type A receptor subunit epsilon): positive allosteric modulator; drug target
- GABRG1 (gamma-aminobutyric acid type A receptor subunit gamma1): positive allosteric modulator; drug target
- GABRG2 (gamma-aminobutyric acid type A receptor subunit gamma2): positive allosteric modulator; drug target
- GABRG3 (gamma-aminobutyric acid type A receptor subunit gamma3): positive allosteric modulator; drug target
- GABRP (gamma-aminobutyric acid type A receptor subunit pi): positive allosteric modulator; drug target
- GABRQ (gamma-aminobutyric acid type A receptor subunit theta): positive allosteric modulator; drug target
- LMNA (lamin A/C): biochemical pActivity 6.5
